Organism: Homo sapiens
Source: Enrichr library Rummagene signatures
Set type: gene sets mined from supplementary tables of open-access papers
Resource: https://rummagene.com/

Labelled up (34):
- HDGFL2 (HDGF like 2)
- SERPINE2 (serpin family E member 2)
- SLC6A19 (solute carrier family 6 member 19)
- CORO7 (coronin 7)
- CD44 (CD44 molecule (IN blood group))
- NENF (neudesin neurotrophic factor)
- TAX1BP3 (Tax1 binding protein 3)
- NDUFA11 (NADH:ubiquinone oxidoreductase subunit A11)
- AUP1 (AUP1 lipid droplet regulating VLDL assembly factor)
- ARTN (artemin)
- LGALS9 (galectin 9)
- HMGB2 (high mobility group box 2)
- POLR2M (RNA polymerase II subunit M)
- LGALS9B (galectin 9B)
- DDIT4 (DNA damage inducible transcript 4)
- MYZAP (myocardial zonula adherens protein)
- HNRNPD (heterogeneous nuclear ribonucleoprotein D)
- CA9 (carbonic anhydrase 9)
- IRF7 (interferon regulatory factor 7)
- RHBDD2 (rhomboid domain containing 2)
- PHLDA3 (pleckstrin homology like domain family A member 3)
- ALDH2 (aldehyde dehydrogenase 2 family member)
- MEF2C (myocyte enhancer factor 2C)
- ENO2 (enolase 2)
- UPP1 (uridine phosphorylase 1)
- CDH1 (cadherin 1)
- GATA6 (GATA binding protein 6)
- GOLT1A (golgi transport 1A)
- PPP1R35 (protein phosphatase 1 regulatory subunit 35)
- ECH1 (enoyl-CoA hydratase 1)
- LGALS9C (galectin 9C)
- SPIN4 (spindlin family member 4)
- GCOM1 (GCOM1, MYZAP-POLR2M combined locus)
- PABIR2 (PABIR family member 2)

Set: PMC7553275-ppat.1008851.s008.xlsx-UP aafA Genes overlap-Common To Duodenum And Colon
Study: PMC7553275
